# GOCC_CYTOLYTIC_GRANULE

Organism: Homo sapiens
Source: MSigDB 2026.2.Hs, GO cellular component

cytolytic granule

Members (17):
SERPINB1, NKG7, KIF5B, MPO, RNF19B, GNLY, ELANE, STXBP2, TIAL1, ARL8B, GZMH, GZMB, CALR, PRF1, SRGN, LAMP1, GZMA

Exact source: GO:0044194
